Organism: Caenorhabditis elegans
Source: WormEnrichr library Phenotypes WormBase 2018
Set type: genes associated with a phenotype

Genes (44):
bus-1, bus-10, bus-12, bus-14, bus-15, bus-16, bus-17, bus-18, bus-19, bus-2, bus-3, bus-4, bus-5, bus-6, bus-8, bus-8A, C50F4.8, clec-78, drd-50, ect-2, egl-30, egl-5, egl-8, F53A9.8, hlh-30,
irg-5, ksr-1, let-60, lin-25, lin-45, mek-2, mpk-1, ptr-15, srf-10, srf-2, srf-3, srf-5, srlf-30, sur-2, tax-4, thn-2, unc-42, unc-73, ZK596.5

Gene set: bacterially unswollen WBPhenotype:0001413
